Organism: Aspergillus nidulans FGSC A4
Source: Gene Ontology annotations
Aspect: molecular function
Evidence codes: IBA biological aspect of ancestor

Genes annotated directly (1):
- ANIA_02886 (protein katA): enables, IBA

GO term: kinetochore binding
Binding to a kinetochore, a proteinaceous structure on a condensed chromosome, beside the centromere, to which the spindle fibers are attached.
Identifier: GO:0043515
Parent terms: is a binding
